Organism: Homo sapiens
Source: miEAA, GO Annotations indirect mature

microRNAs (42):
hsa-miR-1470, hsa-miR-7113-3p, hsa-miR-4287, hsa-miR-4685-3p, hsa-miR-6842-5p, hsa-miR-3692-3p, hsa-miR-5587-3p, hsa-miR-6763-3p, hsa-miR-1247-5p, hsa-miR-6086, hsa-miR-6800-3p, hsa-miR-6866-3p, hsa-miR-4772-3p, hsa-miR-608, hsa-miR-498-5p, hsa-miR-25-3p, hsa-miR-4787-5p, hsa-let-7e-5p, hsa-miR-7110-5p, hsa-miR-3689d, hsa-miR-363-5p, hsa-miR-1224-3p, hsa-miR-6499-3p, hsa-miR-6752-5p, hsa-miR-455-3p,
hsa-miR-7847-3p, hsa-miR-4707-5p, hsa-miR-5193, hsa-miR-6880-5p, hsa-miR-188-5p, hsa-miR-660-3p, hsa-miR-6745, hsa-miR-587, hsa-miR-377-5p, hsa-miR-6516-5p, hsa-miR-6851-5p, hsa-miR-4667-3p, hsa-miR-4651, hsa-miR-4537, hsa-miR-20a-3p, hsa-miR-6867-3p, hsa-miR-5088-3p

microRNA set: testosterone 16-alpha-hydroxylase activity (GO:0008390)
